Compound: hymecromone
Species: Homo sapiens
Database: DrugCentral

Targets (5):
- HSD17B3 (hydroxysteroid 17-beta dehydrogenase 3): pIC50 6; enzyme
- AKR1B1 (aldo-keto reductase family 1 member B): pIC50 4.61; enzyme
- CA9 (carbonic anhydrase 9): pKi 6.25; enzyme
- CA12 (carbonic anhydrase 12): pKi 5.09; enzyme
- MAOB (monoamine oxidase B): pIC50 4.09; enzyme
